Organism: Homo sapiens
Source: DGIdb

Targets (13):
- CBL (Cbl proto-oncogene): JAX-CKB
- CSF1R (colony stimulating factor 1 receptor): inhibitor; ChEMBL, GuideToPharmacology
- DNMT3A (DNA methyltransferase 3 alpha): JAX-CKB
- FGF2 (fibroblast growth factor 2): CIViC
- FLT3 (fms related receptor tyrosine kinase 3): inhibitor; CGI, CIViC, COSMIC, ChEMBL, DoCM, GuideToPharmacology, JAX-CKB, MyCancerGenome, OncoKB, PharmGKB, TdgClinicalTrial
- IDH2 (isocitrate dehydrogenase (NADP(+)) 2): JAX-CKB
- JAK3 (Janus kinase 3): JAX-CKB
- KIT (KIT proto-oncogene, receptor tyrosine kinase): inhibitor; ChEMBL, DoCM, GuideToPharmacology, JAX-CKB
- NRAS (NRAS proto-oncogene, GTPase): JAX-CKB
- PDGFRA (platelet derived growth factor receptor alpha): inhibitor; ChEMBL, GuideToPharmacology
- PDGFRB (platelet derived growth factor receptor beta): inhibitor; ChEMBL, GuideToPharmacology
- RET (ret proto-oncogene): inhibitor; ChEMBL, GuideToPharmacology
- TET2 (tet methylcytosine dioxygenase 2): JAX-CKB

Compound: QUIZARTINIB
